Organism: Rattus norvegicus
Source: Gene Ontology annotations
Aspect: biological process
Evidence codes: IBA biological aspect of ancestor; IEA electronic annotation; IMP mutant phenotype; ISO sequence orthology; ISS sequence or structural similarity

Genes annotated directly (12):
- Abraxas1 (abraxas 1, BRCA1 A complex subunit): involved in, IBA
- Spice1 (spindle and centriole associated protein 1): involved in, IEA; ISS; IBA; ISO
- Ccdc61 (coiled-coil domain containing 61): involved in, ISS; IEA; ISO
- Kif2a (kinesin family member 2A): involved in, ISS; ISO
- Clasp2 (cytoplasmic linker associated protein 2): involved in, IBA
- Map9 (microtubule-associated protein 9): acts upstream of or within, ISO | involved in, IBA; IEA; ISO
- Kif15 (kinesin family member 15): involved in, ISS
- Golga2 (golgin A2): involved in, IMP PMID:26165940; ISS; ISO
- Kifc1 (kinesin family member C1): involved in, ISS; IBA; IEA; ISO
- Kansl3 (KAT8 regulatory NSL complex subunit 3): involved in, ISS; ISO
- Mzt1: involved in, IBA
- Poldip2 (DNA polymerase delta interacting protein 2): involved in, IMP PMID:18843206

Genes annotated directly: involved in, IEA; ISO (6):
- Bccip (BRCA2 and CDKN1A interacting protein)
- Lsm14a (LSM14A mRNA processing body assembly factor)
- Misp
- Pibf1 (progesterone immunomodulatory binding factor 1)
- Rab11a (RAB11a, member RAS oncogene family)
- Stag1 (STAG1 cohesin complex component)

Genes annotated directly: involved in, ISO (16):
- Kif3b (kinesin family member 3B)
- Kansl1 (KAT8 regulatory NSL complex subunit 1)
- Kpnb1 (karyopherin subunit beta 1)
- Stag2 (STAG2 cohesin complex component)
- Ccdc66 (coiled-coil domain containing 66)
- Rangrf (RAN guanine nucleotide release factor)
- Wrap73 (WD repeat containing, antisense to TP73)
- Rhoa (ras homolog family member A)
- Aaas (aladin WD repeat nucleoporin)
- Uhrf1 (ubiquitin-like with PHD and ring finger domains 1)
- Kif11 (kinesin family member 11)
- Smc3 (structural maintenance of chromosomes 3)
- Smc1a (structural maintenance of chromosomes 1A)
- Chek2 (checkpoint kinase 2)
- Prickle1 (prickle planar cell polarity protein 1)
- Zfp207 (zinc finger protein 207)

Genes annotated directly: acts upstream of or within, ISO (7):
- Khdc3 (KH domain containing 3, subcortical maternal complex member)
- Mybl2 (MYB proto-oncogene like 2)
- Nek2 (NIMA-related kinase 2)
- Ckap2l (cytoskeleton associated protein 2-like)
- Cltc (clathrin heavy chain)
- Flna (filamin A)
- Cdc20 (cell division cycle 20)

Genes annotated directly: involved in, IBA; IEA; ISO (4):
Abraxas2, Arhgef10, Cep192, Tpx2

Shown not to apply (1):
- Ofd1 (Ofd1 centriole and centriolar satellite protein): involved in, ISO

Further genes annotated to more specific terms (6):
Aurkb, Kif23, Kif4a, Map10, Prc1, Racgap1

GO term: mitotic spindle assembly
Mitotic bipolar spindle assembly begins with spindle microtubule nucleation from the separated spindle pole body, includes spindle elongation during prometaphase, and is complete when all kinetochores are stably attached the spindle, and the spindle assembly checkpoint is satisfied.
Identifier: GO:0090307
Synonyms: spindle assembly involved in mitosis
Parent terms: is a mitotic spindle organization; is a spindle assembly; part of mitotic sister chromatid segregation
Child terms with annotated genes: mitotic spindle midzone assembly (6)
